Organism: Gallus gallus
Source: Gene Ontology annotations
Aspect: biological process
Evidence codes: IEA electronic annotation; ISS sequence or structural similarity

Genes annotated directly (3):
- SLC2A14 (solute carrier family 2 member 14): involved in, ISS
- SLC5A1 (solute carrier family 5 member 1): involved in, IEA
- SLC2A2 (solute carrier family 2 member 2): involved in, IEA; ISS

GO term: galactose transmembrane transport
The process in which galactose is transported across a lipid bilayer, from one side of a membrane to the other. D-galactose is widely distributed in combined form in plants, animals and microorganisms as a constituent of oligo- and polysaccharides; it also occurs in galactolipids and as its glucoside in lactose and melibiose.
Identifier: GO:0015757
Parent terms: is a hexose transmembrane transport
